# molluscum contagiosum

Organism: Rattus norvegicus
Source: Alliance of Genome Resources disease annotations
Evidence codes: IEA electronic annotation

A viral infectious disease that results in infection located in skin, has material basis in Molluscum contagiosum virus (Molluscipoxvirus molluscum), which is transmitted by contact with the skin, and transmitted by fomites. The infection has symptom lesions which are flesh-colored with a pit in the center.

Associated genes (1):
- Tlr2 (toll-like receptor 2): marker via orthology, IEA based on TLR2 (Hsa)

Identifier: DOID:8867
Parent terms: is a milker's nodule; is a Viral Skin Diseases
